Organism: Oryza sativa
Source: Plant Cell Marker DataBase
Tissue: native plant cell

Markers, experimental evidence (1):
- LOC4349501 (inactive poly [ADP-ribose] polymerase RCD1): PMID 30151833

Cell type: sclerenchyma, native plant cell
Plant Ontology: PO:0005427
